Organism: Homo sapiens
Source: miEAA, NPInter mature

microRNAs (23):
- hsa-miR-1468-5p
- hsa-miR-204-5p
- hsa-miR-211-5p
- hsa-miR-302a-3p
- hsa-miR-302b-3p
- hsa-miR-302c-3p
- hsa-miR-302d-3p
- hsa-miR-302e
- hsa-miR-372-3p
- hsa-miR-373-3p
- hsa-miR-4279
- hsa-miR-501-3p
- hsa-miR-515-3p
- hsa-miR-519e-3p
- hsa-miR-520a-3p
- hsa-miR-520b-3p
- hsa-miR-520c-3p
- hsa-miR-520d-3p
- hsa-miR-520e-3p
- hsa-miR-587
- hsa-miR-629-3p
- hsa-miR-630
- hsa-miR-877-3p

microRNA set: ZC3HAV1L
